Compounds and their targets, Probes & Drugs
Organism: Homo sapiens

JWH-133: CNR2 (biochemical pActivity 8.47); CNR1 (biochemical pActivity 6.17)
CB 65: CNR2 (biochemical pActivity 8.48)
SCH-036: CNR2 (biochemical pActivity 8.65; cellular pActivity 9.1); CNR1 (biochemical pActivity 8.89; cellular pActivity 5.45)
JWH 081 6-methoxynaphthyl isomer: CNR2 (biochemical pActivity 8.72); CNR1 (biochemical pActivity 7.36)
JWH 098: CNR2 (biochemical pActivity 8.72); CNR1 (biochemical pActivity 8.35)
AM1220: CNR2 (biochemical pActivity 8.72); CNR1 (biochemical pActivity 8.91)
GNF-PF-5188: CNR2 (biochemical pActivity 8.75)
CB2R-IN-1: CNR2 (biochemical pActivity 8.8)
JWH 122: CNR2 (biochemical pActivity 8.92); CNR1 (biochemical pActivity 9.16)
JWH 182: CNR2 (biochemical pActivity 8.96); CNR1 (biochemical pActivity 9.19)
PD181554: CNR2 (biochemical pActivity 9.0); CNR1 (biochemical pActivity 8.77)
KM-233-M: CNR2 (biochemical pActivity 9.05; cellular pActivity 9.05); CNR1 (biochemical pActivity 8.28; cellular pActivity 8.28)
PMID27215781-Compound-4: CNR2 (biochemical pActivity 9.15; cellular pActivity 9.15)
Tricyclic phytocannabinoid derivative 1: CNR2 (biochemical pActivity 9.1; cellular pActivity 8.67); CNR1 (biochemical pActivity 9.22; cellular pActivity 8.78)
PMID27215781-Compound-1: CNR2 (biochemical pActivity 9.22)
JWH 181: CNR2 (biochemical pActivity 9.22); CNR1 (biochemical pActivity 8.89)
PMID27215781-Compound-2: CNR2 (biochemical pActivity 9.22; cellular pActivity 9.22)
AZ-11713908: CNR2 (biochemical pActivity 9.25; cellular pActivity 9.0); CNR1 (cellular pActivity 8.31)
JWH 213: CNR2 (biochemical pActivity 9.38); CNR1 (biochemical pActivity 8.82)
PD179200: CNR2 (biochemical pActivity 9.47); CNR1 (biochemical pActivity 5.69)
HU-210: CNR2 (biochemical pActivity 9.85); CNR1 (biochemical pActivity 9.39); FABP1 (biochemical pActivity 6.07)
PD092767: CNR2 (cellular pActivity 4.61); CNR1 (cellular pActivity 6.48)
PD091947: CNR2 (cellular pActivity 4.64); CNR1 (cellular pActivity 7.24)
PD091939: CNR2 (cellular pActivity 4.64); CNR1 (cellular pActivity 7.72)
PD091951: CNR2 (cellular pActivity 4.72); CNR1 (cellular pActivity 7.1)
Pyridotriazolopyrimidine derivative 3: CNR2 (cellular pActivity 4.72); CNR1 (cellular pActivity 9.0)
PD091959: CNR2 (cellular pActivity 4.76); CNR1 (cellular pActivity 6.97)
PD241856: CNR2 (cellular pActivity 4.85)
PD218633: CNR2 (cellular pActivity 5.0)
PD089842: CNR2 (cellular pActivity 5.0); CNR1 (biochemical pActivity 6.7; cellular pActivity 6.59)
PD091949: CNR2 (cellular pActivity 5.0); CNR1 (cellular pActivity 7.01)
PD091957: CNR2 (cellular pActivity 5.03); CNR1 (cellular pActivity 7.03)
PD187770: CNR2 (cellular pActivity 5.07)
PD091641: CNR2 (cellular pActivity 5.1); CNR1 (cellular pActivity 7.24)
PD182500: CNR2 (cellular pActivity 5.11)
OTENABANT: CNR2 (cellular pActivity 5.11); CNR1 (inverse agonist, antagonist; biochemical pActivity 9.15; cellular pActivity 9.54; drug target)
PD089446: CNR2 (cellular pActivity 5.12); CNR1 (cellular pActivity 7.94)
PD091955: CNR2 (cellular pActivity 5.13); CNR1 (cellular pActivity 7.05)
PD243786: CNR2 (cellular pActivity 5.17); CNR1 (cellular pActivity 7.65)
PD091941: CNR2 (cellular pActivity 5.18); CNR1 (cellular pActivity 7.11)
